primary autosomal recessive microcephaly 31
Mus musculus, Alliance of Genome Resources disease annotations

A primary autosomal recessive microcephaly that is characterized by progressive small head circumference and poor overall postnatal growth and that has material basis in homozygous mutation in the CDK4 gene on chromosome 12q14.

Identifier: DOID:0051074
Synonyms: MCPH31
Parent terms: is a autosomal recessive primary microcephaly
Evidence codes: IEA electronic annotation

Associated genes (1):
- Cdk4 (cyclin dependent kinase 4): implicated via orthology, IEA based on CDK4 (Hsa)
